Compounds and their targets, Probes & Drugs
Organism: Homo sapiens

PD133280: ADRB2 (cellular pActivity 5.7); ADRB1 (cellular pActivity 5.1)
PD133282: ADRB2 (cellular pActivity 6.15); ADRB1 (cellular pActivity 6.45)
PD133284: ADRB2 (cellular pActivity 6.55); ADRB1 (cellular pActivity 6.2)
PD193688: ADRB2 (inhibitor; covalent)
PD209027: ADRB2 (inverse agonist; biochemical pActivity 10.4); ADRB1 (antagonist; biochemical pActivity 10.4)
MELUADRINE: ADRB2 (modulator)
RACTOPAMINE: ADRB2 (partial agonist; biochemical pActivity 6.9; cellular pActivity 6.62); TAAR1 (agonist; biochemical pActivity 4.8)
BRL 35135: ADRB2 (partial agonist; biochemical pActivity 8.05)
amibegron: ADRB3 (agonist; biochemical pActivity 5.2; drug target); ADRB1 (biochemical pActivity 6.82); ADRB2 (biochemical pActivity 6.82)
CIMATEROL: ADRB3 (agonist; biochemical pActivity 6.15; cellular pActivity 5.0); ADRB2 (agonist; biochemical pActivity 6.71; cellular pActivity 6.08); ADRB1 (agonist; biochemical pActivity 7.5; cellular pActivity 8.13)
SB251023: ADRB3 (agonist; biochemical pActivity 7.14)
L742791: ADRB3 (agonist; biochemical pActivity 8.8); ADRB1 (biochemical pActivity 6.5; cellular pActivity 6.77); ADRB2 (cellular pActivity 6.92)
VIBEGRON: ADRB3 (agonist; biochemical pActivity 8.85; cellular pActivity 8.88; drug target)
RITOBEGRON: ADRB3 (agonist; drug target)
LY-377604: ADRB3 (agonist; drug target); ADRB2 (antagonist; drug target)
OT-730: ADRB3 (antagonist)
VEMTOBERANT: ADRB3 (antagonist; biochemical pActivity 4.42)
ICI118551: ADRB3 (antagonist; biochemical pActivity 6.2); ADRB2 (inverse agonist; biochemical pActivity 9.25; cellular pActivity 7.86)
NADOLOL: ADRB3 (antagonist; biochemical pActivity 6.25); ADRB2 (antagonist; biochemical pActivity 7.8); ADRB1 (antagonist; biochemical pActivity 6.9)
BUPRANOLOL: ADRB3 (antagonist; biochemical pActivity 7.05); ADRB1 (antagonist; biochemical pActivity 8.35); ADRB2 (antagonist; biochemical pActivity 9.1)
L748328: ADRB3 (antagonist; biochemical pActivity 8.5)
CL 316243 disodium salt: ADRB3 (biochemical pActivity 5.11); ADRB2 (biochemical pActivity 4.1)
BINA: ADRB3 (biochemical pActivity 5.3); GPR183 (cellular pActivity 5.35); GRM2 (allosteric modulator; biochemical pActivity 7.0; cellular pActivity 7.12)
BMS-196085: ADRB3 (biochemical pActivity 5.4; cellular pActivity 7.68)
ICI-89406: ADRB3 (biochemical pActivity 5.69); ADRB2 (biochemical pActivity 6.98); ADRB1 (partial agonist; biochemical pActivity 8.8)
ICI 215,001 hydrochloride: ADRB3 (biochemical pActivity 6.26; cellular pActivity 6.28); ADRB1 (cellular pActivity 6.52); ADRB2 (cellular pActivity 5.63)
BRL 37344: ADRB3 (biochemical pActivity 6.37); ADRB2 (biochemical pActivity 5.04)
PD190263: ADRB3 (biochemical pActivity 7.7); SLC6A2 (cellular pActivity 6.47)
BMS-210285: ADRB3 (biochemical pActivity 8.05)
PD192135: ADRB3 (biochemical pActivity 8.28); KCNH2 (biochemical pActivity 4.41); SLC6A2 (cellular pActivity 5.86)
PD192069: ADRB3 (biochemical pActivity 8.29); SLC6A2 (cellular pActivity 5.82)
PD192131: ADRB3 (biochemical pActivity 8.54); KCNH2 (biochemical pActivity 4.47); SLC6A2 (cellular pActivity 7.58)
PD192114: ADRB3 (biochemical pActivity 8.6); SLC6A2 (cellular pActivity 6.59)
PD192079: ADRB3 (biochemical pActivity 8.8); SLC6A2 (cellular pActivity 7.19)
PD192138: ADRB3 (biochemical pActivity 8.82); SLC6A2 (cellular pActivity 6.08)
PD192163: ADRB3 (biochemical pActivity 9.49); SLC6A4 (biochemical pActivity 5.06); SLC6A2 (cellular pActivity 6.6)
SOTERENOL: ADRB3 (cellular pActivity 5.39)
PD227060: ADRB3 (cellular pActivity 5.83); ADRB1 (cellular pActivity 6.13); ADRB2 (cellular pActivity 7.16)
BMS-194449: ADRB3 (cellular pActivity 6.8)
BRL 37344, sodium salt: ADRB3 (cellular pActivity 7.6); ADRB2 (cellular pActivity 7.3)
